Organism: Mus musculus
Source: Mouse Genome Informatics, Mammalian Phenotype annotations of single-gene genotypes
Further genes annotated only to more specific terms: 466

Genes whose perturbation gives this phenotype (35):
- Abca12 (ATP-binding cassette, sub-family A member 12): Abca12<em1(IMPC)J>/Abca12<em1(IMPC)J>
- ap (alopecia periodica): ap/ap
- Cers3 (ceramide synthase 3): Cers3<tm1.1Rsnd>/Cers3<tm1.1Rsnd> PMID:22038835
- Chuk (conserved helix-loop-helix ubiquitous kinase): Chuk<tm1Ver>/Chuk<tm1Ver> PMID:10346820
- Egfr (epidermal growth factor receptor): Egfr<tm1Rdk>/Egfr<tm1Rdk> PMID:7630400
- Elovl1 (ELOVL fatty acid elongase 1): Elovl1<tm1.1Akih>/Elovl1<tm1.1Akih> PMID:23689133
- Elovl4 (ELOVL fatty acid elongase 4): Elovl4<tm1Kzh>/Elovl4<tm1Kzh> PMID:17304340; Elovl4<tm2Kzh>/Elovl4<tm2Kzh> PMID:17304340
- Exoc6 (exocyst complex component 6): Exoc6<tm1b(EUCOMM)Wtsi>/Exoc6<tm1b(EUCOMM)Wtsi>
- Flg (filaggrin): Flg<ft>/Flg<ft> PMID:4557539
- Gjb3 (gap junction protein, beta 3): Gjb3<tm1.1(KOMP)Vlcg>/Gjb3<tm1.1(KOMP)Vlcg>
- Hbb (hemoglobin beta chain complex): Hbb<d4>/Hbb<d4> PMID:3839762
- Hr (Hr, lysine demethylase and nuclear receptor corepressor): Hr<rh-8J>/Hr<rh-8J> PMID:9799606
- Krt9 (keratin 9): Krt9<tm1(KOMP)Vlcg>/Krt9<tm1(KOMP)Vlcg> PMID:23962810
- Lamb3 (laminin, beta 3): Lamb3<tm1.1Hosc>/Lamb3<tm1.1Hosc> PMID:25350318
- Map3k11 (mitogen-activated protein kinase kinase kinase 11): Map3k11<m1J>/Map3k11<m1J>
- Myb (Myb proto-oncogene, transcription factor): Myb<tm1b(KOMP)Wtsi>/Myb<tm1b(KOMP)Wtsi>
- Ndufs4 (NADH:ubiquinone oxidoreductase core subunit S4): Ndufs4<tm1.1Rpa>/Ndufs4<tm1.1Rpa> PMID:20534480
- Nek9 (NIMA (never in mitosis gene a)-related expressed kinase 9): Nek9<tm1a(EUCOMM)Wtsi>/Nek9<+>
- Nipal4 (NIPA-like domain containing 4): Nipal4<tm1Akih>/Nipal4<tm1Akih> PMID:29174370
- Pdpn (podoplanin): Pdpn<tm1Mcws>/Pdpn<tm1Mcws> PMID:12853470
- pk (plucked): pk/pk
- Ptges3 (prostaglandin E synthase 3): Ptges3<Gt(RST271)Byg>/Ptges3<Gt(RST271)Byg> PMID:17000766; Ptges3<Gt(W069F07)Wrst>/Ptges3<Gt(W069F07)Wrst> PMID:17000766
- Ripk4 (receptor-interacting serine-threonine kinase 4): Ripk4<tm1Pmh>/Ripk4<tm1Pmh> PMID:12194825
- Segd: Segd/Segd<+>
- Sgpp1 (sphingosine-1-phosphate phosphatase 1): Sgpp1<tm1(KOMP)Vlcg>/Sgpp1<tm1(KOMP)Vlcg> PMID:23637227
- Slc27a4 (solute carrier family 27 (fatty acid transporter), member 4): Slc27a4<pskn>/Slc27a4<pskn> PMID:23226340
- Snap29 (synaptosomal-associated protein 29): Snap29<tm1b(EUCOMM)Wtsi>/Snap29<tm1b(EUCOMM)Wtsi> PMID:26747696
- St14 (suppression of tumorigenicity 14 (colon carcinoma)): St14<tm1Bug>/St14<tm1Bug> PMID:12032844
- Sufu (SUFU negative regulator of hedgehog signaling): Sufu<tm1Rto>/Sufu<+> PMID:16459298
- Svep1 (sushi, von Willebrand factor type A, EGF and pentraxin domain containing 1): Svep1<tm1b(EUCOMM)Hmgu>/Svep1<tm1b(EUCOMM)Hmgu>
- Tmcc2 (transmembrane and coiled-coil domains 2): Tmcc2<em1(IMPC)Mbp>/Tmcc2<em1(IMPC)Mbp>
- Ubxn7 (UBX domain protein 7): Ubxn7<tm1b(EUCOMM)Wtsi>/Ubxn7<tm1b(EUCOMM)Wtsi>
- Wc (waved coat): Wc/Wc<+>
- Wnt7a (WNT family member 7A): Wnt7a<px-2J>/Wnt7a<px-2J>
- Zfp750 (zinc finger protein 750): Zfp750<tm1b(EUCOMM)Wtsi>/Zfp750<tm1b(EUCOMM)Wtsi> PMID:37115925

Phenotype: abnormal skin appearance
anomaly in the visual aspect of the skin
Identifier: MP:0009931
Parent terms: is a abnormal skin morphology
Child terms with annotated genes: reddish skin (34); scaly skin (64); flaky skin (24); shiny skin (25); tight skin (14); translucent skin (15); blistering (25); skin ridges (1); wrinkled skin (37); skin lesions (97); blotchy skin (1); pallor (237); dry skin (28); loose skin (17); petechiae (12); bleb (12); ecchymosis (1); skin detachment (5); purpura (3)
